Organism: Rattus norvegicus
Source: miEAA, miRBase Seed family mature

microRNAs (1):
- rno-miR-122-5p

microRNA set: GGAGUGU
